# protein heterodimerization activity

Organism: Candida dubliniensis CD36
Source: Gene Ontology annotations
Aspect: molecular function
Evidence codes: IEA electronic annotation

Binding to a nonidentical protein to form a heterodimer.

Genes annotated directly: enables, IEA (33):
- CD36_03940 (uncharacterized protein)
- CD36_07330 (uncharacterized protein)
- CD36_12020 (uncharacterized protein)
- CD36_23010 (RNA methylation protein)
- CD36_24680 (uncharacterized protein)
- CD36_28750 (uncharacterized protein)
- CD36_29190 (uncharacterized protein)
- CD36_35175 (uncharacterized protein)
- CD36_53560 (chromatin modification protein)
- CD36_81660 (uncharacterized protein)
- CD36_83920 (uncharacterized protein)
- CD36_86790 (uncharacterized protein)
- CSE4 (centromeric DNA-binding histone H3-like protein)
- DPB4 (DNA polymerase epsilon noncatalytic subunit)
- HAP3 (Hap3p)
- HAP31 (Hap31p)
- HAP5 (Hap5p)
- HFL1 (DNA polymerase epsilon noncatalytic subunit)
- HFL2 (negative cofactor 2 transcription regulator complex subunit)
- HHF1 (histone)
- HHF22 (histone)
- HHT1 (Hht1p)
- HHT2 (histone)
- HHT21 (Hht21p)
- HTA1 (Hta1p)
- HTA2 (histone H2A)
- HTA3 (histone H2AZ)
- HTB1 (histone H2B)
- NCB2 (negative cofactor 2 transcription regulator complex subunit)
- SPT3 (transcriptional regulator)
- SPT7 (SAGA histone acetyltransferase complex subunit)
- TAF19 (Taf19p)
- TAF60 (Taf60p)

Identifier: GO:0046982
Parent terms: is a protein dimerization activity
